posterodorsal tegmental nucleus
Mus musculus (genes given as human orthologs), Harmonizome dataset Allen Brain Atlas Adult Mouse Brain Tissue Gene Expression Profiles

Set type: tissue
Association: gene-tissue associations by differential expression of gene across tissues
Measurement: gene expression by in situ hybridization

High expression (980):
APOE, MECOM, DCHS1, LIMD1, ABCB8, EPGN, RNF103, EMX2, WDR17, PTGR2, PRPF40B, IFT70B, VCAM1, TCN2, FAM227A, MARK1, NOM1, GLTPD2, KIF26A, RNF166, EOGT, ABHD2, RLN3, GNG5, TPPP2,
YBX1, CRISP1, ST6GALNAC2, CEP63, C1QB, MTHFD2L, SLC28A3, RSPH3, SLC2A1, CD36, KRT18, PHKB, IRX4, DGAT1, SEMA3B, OSM, GRM6, NEURL2, SLC31A1, HTR2C, DRC11, FRAT2, OVCH2, SPATC1L, PLPPR1,
OSBPL1A, CLCN7, ABO, TMEM205, ERLIN2, TSPAN33, OIT3, SPATA24, SOX5, WRAP53, DENND2B, GM2A, VPS4B, NPC2, FOXC1, IDH2, ACBD7, SPAG4, CLIC6, OTOR, CLDN1, SMPDL3A, FRY, USP19, FHIP1A,
IGDCC3, LAX1, PRPS2, OR4C45, ADH1C, WDHD1, EGFLAM, TSPAN32, CLPSL2, CCDC125, KDM2B, DVL1, TEAD4, SBK3, SMG6, SPAG16, CORIN, CAB39L, TCIM, PRKAA2, CPA2, LY6G5B, NEURL1B, OAS1, TMEM232,
UCN, EYA2, SAPCD2, SUMO3, ZNF275, CGNL1, OCA2, GNPDA2, ZFP69, TMEM120A, ASCC1, SDHB, COBLL1, KCNK7, ACAD8, RGS5, HNRNPA2B1, TERF2, CERT1, RLIM, NPM3, MSX1, RRM1, S100A8, CYP2E1,
LHX4, IGFBP2, MINPP1, MCCC1, CFL1, TEX46, SS18, WDR54, TMEM204, BPIFB2, EFS, COLGALT1, ZFYVE16, PBXIP1, TINAG, AP3M1, BLOC1S1, ODAD1, CPNE3, CACNA2D4, ELAVL1, PRR18, FOXA3, PFKFB4, NBEAL2,
SCRIB, TTC12, PARP4, PDPN, HEPHL1, NPPC, NFYA, RNASET2, TJP3, PANK4, FRMD4A, CYP20A1, TSEN15, HSPA5, TUBD1, CMTM7, FMO4, SIGLEC8, SMARCA5, SRSF9, PTCHD1, ACSL1, GLB1L3, HIGD2A, NEK3,
ECRG4, POLR3A, TMEM72, COMTD1, TMEM33, DSTYK, LOC100129924, CLDN4, NAP1L3, ZNF558, ZNF397, DIO1, CCDC38, SGO1, CA14, ETFB, MGAT4B, DNAJA4, CTNNAL1, TAB3, SLCO6A1, SLC23A2, LRRC46, C4orf17, ARMC2,
HOXC9, KPNA6, FIGN, POLH, ACADL, ALDH6A1, SYCP2, DNAAF3, WFDC8, CENPP, ASB14, PDGFRA, CAPN13, ERGIC1, TRAPPC1, SERPINB7, ECH1, FGFR3, RAB11B, CCND3, KLF2, EXOC4, SYT4, MEP1A, MAPK15,
DGKQ, GEMIN6, QNG1, LARS1, APEX1, LETM1, STEAP4, GPN3, ALPL, CD3E, TMEM41B, SOD3, PCDHGA3, CHD9, LCN9, MIA, LTAP1, HEMK1, RNF185, DEF8, WDR77, OR1D2, ACACB, CLDN23, VAT1L,
BTNL2, ACSL5, PBLD, SMIM23, CRAT, LSMEM1, ALOX12, SLC24A5, IZUMO1, TRAPPC11, IGFBP7, LSM14A, DNAJC1, TCF23, TRPM3, ELOVL7, ECI1, SLC6A1, CTSV, CTSC, PYGO1, GPR62, RGS13, RCN2, MTRFR,
RNF7, PDGFRB, CYBA, FANCM, ZBTB4, C18orf54, NELFB, DENND4C, GPATCH8, IFT43, GRAP, PDCD6, OOEP, NUBP2, CCDC178, SLC4A5, ZNF112, CFLAR, ARMH1, ORMDL2, RDH10, RAD9B, CARMIL3, UGDH, MAGEE1,
PPA2, VWA3A, BLTP1, AK7, ALKBH1, TMEM67, FXYD1, DECR2, ATP11C, LTBP3, VPS36, PPFIBP2, SLC16A2, KCP, MFAP4, SERPINF1, DNAH14, GABPA, PAMR1, AVPR2, ZNF764, DOK1, SDCBP, HYAL3, ATL3,
TLCD3A, INO80D, C1orf159, MOV10L1, TREM2, POLD4, REC8, CFAP44, VAV2, VWA5B1, RAVER1, DHX9, MYBPH, SNRNP35, HDAC10, SMAP2, HSPH1, TDRD5, MR1, MICOS10, CPT1A, TLN1, TBC1D9, IQCK, PSME3IP1,
SPTSSB, TAF7L, GFRAL, CLCC1, P2RY14, RNF217, SORBS3, SLC25A38, LIMK2, SPATA18, PDSS1, SOX9, GPAT3, BAHCC1, BOD1, SLC16A6, CD38, COL11A2, IRX3, CMA1, LRRC36, YIPF6, SPZ1, ZC3H8, LAMB1,
TMEM61, ZSWIM8, S100A1, CMTM2, NCCRP1, SYNJ2BP, IVD, DEPTOR, PLIN2, NMB, EIF4EBP3, TSPAN6, PDIA6, TPH2, TRPM7, HOXC6, STARD10, LEO1, PIPOX, TMCO1, ACAA2, BPNT1, NFKBIL1, FLYWCH2, EBF2,
HS6ST2, BBOX1, CDH5, PPP1R16A, SKIDA1, GCKR, LRRC63, USP22, TMT1A, DDX49, ECI2, AMBP, MAP4K2, RRAGC, VSIG10, FLNA, MYO1E, PLXNB3, ZHX1, PLA2G2D, ZSCAN29, BTBD16, MAP2K7, FBXL13, COL4A5,
DYNLT4, PRSS41, DNAI4, MRGPRG, EPHA2, LOC100505767, FAM229B, SERPINB12, WDR64, NUFIP1, SGMS1, SHOC1, MNMIP1, COG7, C1QC, N4BP3, TMEM101, LAMP3, C16orf90, GCNT3, CES4A, BBX, CCDC177, FGFR2, TMEM221,
DNAI3, PALM2AKAP2, IFITM5, RHOD, ARL2BP, RIDA, OR52D1, CLPS, ADIPOQ, SGPL1, STEAP1, CLPB, EIF5A, FAU, ESAM, CHRNA7, BIRC6, STARD13, TEKT1, PRKRA, IL17D, NIBAN2, FOLR1, TMEM212, CST3,
UQCC6, RPRD1A, C19orf44, CXCR4, SST, CCNYL1, PARN, HCAR2, MOCS2, SUCLG2, ACE, ADAMTS6, TRHDE, PRSS21, KMT2E, DISP2, KCNMB1, MAPKAP1, RPS27L, TXNIP, ANTKMT, NPC1, LCTL, CTNNA1, C14orf93,
ATP6AP1, EMB, SARAF, SHBG, SUPT5H, HAPLN2, GYS2, CACFD1, PTGDS, KIAA0040, TSPO, GRK2, ERICH6B, TOR3A, CD74, COQ4, CHID1, GSPT1, NUCB1, NDUFA9, MZF1, AP3S2, ABCA12, LONP2, ATG9B,
MRPL13, TNS2, NDRG2, COL4A1, MIMS1, SNAP47, UBAP2, CLTRN, TAFAZZIN, FAM149A, WDR86, TOR1AIP1, CDH17, EPAS1, ALKBH5, MMP28, FAM3B, CD164, RPL31, ZUP1, GP1BB, DDX47, NDP, SPA17, STARD4,
KAT14, SMCO2, TMPRSS11A, ZNF566, TNFSF13B, KDM4D, FOXJ1, FLT1, POLR1C, ANKUB1, CDADC1, IQCF1, RPL17, ANKRD24, LRRC47, MED12, TRIB3, C8B, RALGPS1, DDX3Y, GNS, RILP, SMYD4, SLC37A2, ACTR1B,
CFAP69, DNALI1, LRRC14B, SHC4, CCER1, COX7B, ALLC, ATR, ARHGAP12, AXDND1, SUSD2, AQP1, USP40, ALDH2, MAB21L1, PYCR1, LRPAP1, PRELP, MROH9, C1orf50, ATG3, MOB4, HK3, MLST8, TNFRSF10A,
PARP10, ZP3, MAN2B2, DCT, GALNTL6, KCNH6, RCE1, RAG2, CDH8, LRCH4, NUP37, MPI, TRIM63, EIF4E3, STAG2, TMX1, CUL4B, ANGPTL4, PCYT2, SDSL, ATG2B, COX11, RNASE4, EIF3H, CLDN2,
CLEC4D, DMAC2L, DCAF11, GANAB, EPHX1, HES2, DSG2, CCNL1, TMEM176B, RPL26, HYOU1, VAMP3, MKKS, TBC1D1, CFAP95, ATP6V1G3, HSP90B1, CCDC120, CD82, SPTSSA, CENPK, LAPTM4A, CHURC1, MCOLN1, FBXL19,
RAB4B, PRPS1L1, HOXB13, PLEKHM2, UBE2D2, MMRN1, CASP2, PKD2L1, SV2A, NMNAT2, MRPS35, CFAP77, PCOLCE2, FAM76B, RP2, DERA, RHOC, NPHP3, CGAS, SEMA4C, COL9A3, PON3, VCF1, PEMT, TP53,
LMO1, OR4N5, RAB8B, COG5, IGF1, PTER, SLC71A2, ITGB5, RPS17, KLHDC8B, CNDP1, ENTPD2, PDIA4, FZD4, BPNT2, VLDLR, ALDH9A1, SYCE3, AOX1, ANKS3, CXCR2, IRAG1, SAXO4, SCUBE3, MICALL2,
DOK7, HPGD, ACOX1, C2CD4C, CEPT1, UTP15, MAEL, CD14, NHS, KRT34, COL8A2, CHSY1, SCAP, TRMT2B, PAIP2, RDX, UFL1, SELENON, SLC5A6, NTRK1, RNF152, AMOTL2, SOSTDC1, GALNT1, CLOCK,
SPIC, DNAJC5B, PTCHD3, SRFBP1, AKNAD1, NINL, COPB2, MCRIP1, TFAM, ATP6AP2, PGLS, FAM13C, RGMA, ST8SIA4, STIL, TMED10, ATRAID, SYN3, RPN2, KRT80, TRAPPC8, SNX6, CLEC4G, RANBP6, ODAM,
NXN, KPTN, XKR6, TIMP3, FUT2, ARPC1B, SLC6A20, SEC24D, MYO1H, TAFA5, LTN1, TXLNG, ERAP1, GLYR1, SMPX, CNN3, PLTP, PSMA6, BRCA1, PISD, LRP1, SCARF2, ZKSCAN5, CFAP141, KIFC3,
MGMT, GPX4, ADGRF5, ELOF1, C9orf43, DUSP12, KCNMB3, ITSN1, CRAMP1, PHLPP2, SGK1, MEPE, PSMG2, GPX2, ZNF593, COX4I2, TAS2R40, HYAL4, ACTR6, RNH1, MFGE8, OPN4, SLC33A1, COMMD10, ATP7A,
VAPB, IGSF1, DACH1, SLC35B1, ACOT4, LCN6, CCDC80, TRUB1, KRT81, ENPP5, GHRL, ATP11A, RBMS1, HIGD1A, PREX2, USH1C, CDT1, ERBB3, WNT11, LOC81691, NRSN1, GPRC5C, CFAP43, C1R, WASHC5,
EEF1AKMT2, ITGA11, ASNSD1, TMEM255B, MMP2, WFDC2, EIF2A, DEPDC5, MLF1, DDO, RUNX3, ARHGAP6, PTGER1, POU2AF3, CCNA1, SOX2, CENPQ, SLC19A1, MRFAP1, LAMB2, SPTLC2, PPIB, SRP72, CRIP3, SLC22A17,
PRSS36, C20orf96, CCDC138, TCTN2, VIT, CTRL, OR56A3, AMPD3, NEDD1, GPR142, NAT2, IP6K1, LPO, ATP5MK, SIN3B, PPCS, SH2D4A, CCDC127, RPS16, SLC35E4, SPRYD7, PRDM2, WDR43, PJA1, PSME2,
HDAC6, ABCA4, DDX25, NRP1, HSPBP1, FMO5, CALU, PDZD7, DLEC1, SDF2L1, OR5AR1, ARCN1, TTC16, INPP5F, CCDC15, ELAVL2, OR6A2, GCA, GORASP2, SPAG6, KLHL32, ZFX, DUSP13B, POFUT1, FTMT,
MBTD1, LASP1, HMBOX1, RNF14, SPG11, PABPC1, HDGFL2, ING3, RBM4, TAS2R16, UNC13C, CLEC16A, KXD1, GHSR, CA12, RHOH, TTR, PLA2G12A, PSMD12, PAQR6, DNAJC4, DLL4, LPAR6, CYP4F12, KATNB1,
OR4E2, FBXO33, NEUROG1, HPS3, OTOS, FADS2, SMPD2, IL7, OR6K2, MORN2, RING1, RBPJ, DCX, TUBA3E, ATP6V1C1, RTP2, BPHL, ALDH16A1, TM7SF3, POLR3K, SLA, KIFC2, HADHB, MCOLN3, IL6,
DNAAF9, PGAP4, ADGRG4, RBP1, SNRPD3, ATP1A2, ATP6V0E2, PHLDB2, BMP2, GLIS3, PSD2, VAMP7, NEMP2, SPARC, LGR6, OR51A7, ADAMTS3, ZNF664, GPLD1, CISH, TMED6, TSNAXIP1, NAA16, NME5, TPGS2,
NHLH2, LYG1, SURF6, UNC80, DPM3

Low expression (611):
ZPLD1 PHTF2 FNDC7 SERTAD2 NEU3 USP15 SYNGR4 OR1I1 ZBTB35 PCDHGB2 CD79A HK2 GABRA5 ESRP1 CBX2 MCHR1 NOL11 ABTB2 ICAM2 DHX32 ATP23 CEP290 POU4F2 SMC5 YIPF4
TRMT10C RNPS1 CCDC9 SLC50A1 MED25 AADAT HHIPL1 PCSK2 NUDT9 POLR3H DERL2 GPR155 TEP1 ESRP2 TIAM2 KLF9 SGCA TRIAP1 RRM2 FAM131A EXTL3 UNG ORC6 FZD1 DUSP4
NOC2L SCAMP2 CYP4A22 NXNL1 BET1L NANP PRICKLE2 OSBPL10 GTF2E2 EPC2 ROBO2 MYL1 NCBP1 SLC25A40 APOH PLEKHF1 HTRA4 DDX54 WDR19 TGM4 PI16 DDX56 RNASEH2A GUCD1 MCCC2
SP6 GBA2 TOR1B MED26 CERS6 SLAMF6 LUC7L PIWIL1 ZGRF1 NANS BCL2L11 PAH MTMR2 HSD17B1 CDCA5 MRPS21 ITPRIP TMEM196 KLHL10 SH2D4B PRR23A CHCHD2 TMEM88 MIDN WDR13
YPEL3 RAB27A ZNF583 RSPH6A PRSS37 RBKS DELE1 EMID1 CAMK2B DKKL1 SPEM1 ZFAND2B RCSD1 CCDC33 PLEKHA1 ROR1 CPT1C RFX7 GET4 VRK2 PFDN1 PIK3CG CNBP TOR1A CD302
HOGA1 MALSU1 NMI GNB1 RASL10A CCDC169 MRPL38 INPP5B LOC728637 CWC27 KATNA1 CALHM6 SLC41A1 FTSJ1 METTL4 CCR5 FBXL20 CSTPP1 CD53 KY RNASEH2B SMG8 VPS53 BKGD ABCE1
CCDC12 CDCP1 ZFP36 SSC5D SACK1A FGL2 CDX1 CSN3 CDC20 PPP3R1 GMNC TWF1 IKZF3 ZNF317 DMRT2 UBA7 SHARPIN TERT GDNF IL17B XPO7 UBE2Q2 NUFIP2 ZNF467 IGF2BP2
RPL18A NFE2 KNG1 XXYLT1 MFAP3 RPS6KB1 POLR3C ATF7IP2 CCDC166 C1orf35 MTG2 ZFAT NFXL1 INSM1 RNF126 TSLIG3A CASP3 POLR3GL SELENOS H1-2 CEACAM19 NAGS SPEM2 EGLN2 STAMBP
SACK1F CCDC154 MRPL51 ORAI3 RBM20 PCDHB3 ADGRB1 TNFRSF25 SMARCE1 XYLB NXT1 CD151 SYNDIG1L CHST4 BRD7 CALML5 PHTF1 IL12A DNASE2B ZCCHC24 BRICD5 FAM228A MDFI GRM4 HEG1
PLA2G15 IL17RD RTL1 TGM5 RBM17 XRCC6 SLC30A8 MAZ FNDC11 UPK2 CIDEC RGS19 SF3B3 PHF23 RSPO3 SFXN2 FAM111A SLC35B3 HOXC8 FBXO47 TENT4B PRADC1 SERPINA6 THAP12 RPAP2
RUNX1T1 DNAJC5G LARP4B ARAF SLCO2B1 HMGXB3 MICAL1 BSN GPR34 AGPAT5 ANGEL1 BTBD3 CCDC134 TXN2 ZNF282 JAG1 MARK3 IRF2 FAM32A GNG10 GPR137C SMC2 SERPINF2 SOWAHD HTRA3
C8G PPIF MED30 CCSAP INCA1 TTC8 DGKH SNX2 CDC40 NUP58 SIRT7 CALHM2 SIL1 RBPJL TEX38 SAT2 GATB DUS1L NLRP4 PLEKHO2 NCAN OPLAH NSD1 LRFN4 ARID4B
CCHCR1 PXDN EBNA1BP2 A1CF SLC25A20 SELE NT5C1B ARR3 SSH1 SORCS2 ZDHHC6 KCTD15 PLXND1 TCF20 NT5C MAN2A2 IL31RA NETO2 ILF2 HS3ST1 BICDL1 GRHL1 KCNS2 ROMO1 LZTS1
SLC52A2 GMPR2 FAM110A GALNT13 LRRC56 GGT7 APPBP2 BABAM2 CACTIN SDHAF2 HACD4 RAD54L2 PLIN5 TLCD4 B3GALT2 BANP NSMCE4A NPR3 ADRA2C VPS37C KRT4 ILKAP SPP2 CWC25 IQCE
MRPL36 BAMBI OR52B2 SWSAP1 ST6GALNAC1 SIX2 ASIC1 NEK2 PLCH2 SH3BP2 PCDHA12 EIF3M NAPRT MAPKAPK5 POLR2H NEB SPATA9 REEP6 TBX2 GPR152 VSIG4 PRM3 RSPO4 ERLEC1 HPGDS
CRLF1 AEBP2 C11orf68 DAB1 CETN2 NOPCHAP1 KRT1 ACTL7A DIMT1 CGRRF1 DDIT4 FANCD2 HRAS ARHGDIB ANAPC11 CREG2 MCM5 PARP3 COPE PIGA SFTPD OBSCN ZNF22 RAB38 AMPH
PDZD8 TCP1 PPIL4 ARL8A MCOLN2 ICAM4 ZNF383 GCM1 IP6K3 RRP12 CWC15 MSTN SPATA21 DNM2 SF3B1 TMEM64 EIF2AK1 GUF1 SLC9A1 RAD51AP1 SCAMP4 SMIM24 RGS7 MEF2A C8A
CD28 ANKS1B SPTBN4 TUSC2 CFAP119 TMC3 MYNN DERL1 UBR7 GATAD2B DVL2 C2orf69 ANGPTL2 BORCS6 MAGI3 ZC3H10 RAB23 ABHD16A NARS2 RAB27B MTMR6 LYPD6 FGG SEMA6B CHMP7
DSC1 CCL20 PPP1R17 PPP2R2C MPLKIP DNAJC28 ECD LDB2 ATAD2B RAD54B MRPL27 U2AF2 FLAD1 ARPC1A PCDHGB4 EIF1AD AP5M1 MRGPRX1 POLR1D PLEKHD1 LHX2 GIN1 TMEM230 HRH3 XKR7
PHF10 LRRC32 ASRGL1 ELFN1 CLHC1 INTS13 KIF3B PPP6R2 RABGEF1 ARID3A ABL2 SCLY ZCCHC7 BRMS1 HSD17B4 TASP1 TNNT3 RDH16 CHMP3 TEKT3 CTNND2 EEPD1 GUCA2A HAUS7 JPH4
EIF4EBP2 RAI2 RAB39B ZC3H18 TBX19 ETV2 FAM167B SHLD2 SPDYA RBM12 PIP4K2A KIF2B PPP1R3C ARK2C IL12B HNRNPM RNF40 RITA1 CAMKK2 RNASE10 RWDD4 FOXO1 TSC2 ZGPAT E2F8
GPR132 ST6GALNAC6 SYPL2 ANAPC13 TGFBRAP1 ZPR1 USPL1 MUC13 DNASE1L3 STK31 ASPG PTRH2 USP1 ARL1 CACNG3 L3MBTL4 NEK7 CRY2 PCDHGB5 PCNX1 ARHGDIA DMRT3 TIMM10B UHRF2 XCR1
RPP21 ARHGAP9 APBA2 CREM VTA1 NMT2 PAQR3 ETV1 CFAP410 SEC22A MAJIN PTBP3 FRAS1 MYO1G PDXP SEPTIN6 YIPF7 LAMB3 NUDT13 EPN2 CDC42SE2 LALBA TMTC2 LYPLA2 IL17A
ESCO2 KCNK2 FAM78A SPATA46 SCN3A ATXN1 NSL1 LMNB2 ADCY2 COL23A1 GLE1 ZDHHC4 AQP7 ZAP70 MANEA TBPL1 TMEM38B RFX2 DNASE1L2 SMIM7 CPNE8 AP2S1 OXGR1 PPP2CA PALLD
NAT14 SMC4 KAT6A RARRES1 STOX1 CPT1B SGF29 DHX38 SEMA4B ST3GAL2 ERN1
